Disease: autosomal dominant cutis laxa 3
Species: Rattus norvegicus
Database: Rat Genome Database disease ontology annotations
Description: An autosomal dominant cutis laxa characterized by thin skin with visible veins and wrinkles, cataract or corneal clouding, clenched fingers, pre- and postnatal growth retardation, moderate intellectual disability, and a combination of muscle hypotonia with brisk muscle reflexes that has material basis in heterozygous mutation in the ALDH18A1 gene on chromosome 10q24.
Identifier: DOID:0070131
Synonyms: ADCL3
Parent terms: is a autosomal dominant cutis laxa
Evidence codes: ISO sequence orthology

Genes annotated directly (1):
- Aldh18a1 (aldehyde dehydrogenase 18 family, member A1): ISO from OMIM; ISO from ClinVar PMID:11092761
